Compound: Desloratadine
Species: Homo sapiens
Database: DSigDB
Evidence: text mining of abstracts

Genes named with it (2):
- GALP (galanin like peptide): PMID 20206796, 22779794, 20056034, 24511480, 24235887, 21491578
- IL13 (interleukin 13): PMID 23676577, 25022113, 20384438, 23282541, 23656810, 24235887
